Gene list: mitochondrial membrane organization
Species: Homo sapiens
Database: Harmonizome dataset GO Biological Process Annotations 2015
Description: A process that is carried out at the cellular level which results in the assembly, arrangement of constituent parts, or disassembly of a mitochondrial membrane, either of the lipid bilayer surrounding a mitochondrion. (Gene Ontology, GO_0007006)
Link: http://amigo.geneontology.org/amigo/term/GO:0007006
Set type: biological process

Genes (49):
- CNP (2',3'-cyclic nucleotide 3' phosphodiesterase)
- BAX (BCL2 associated X, apoptosis regulator)
- SNCA (synuclein alpha)
- ATF2 (activating transcription factor 2)
- BCL2L1 (BCL2 like 1)
- OMA1 (OMA1 zinc metallopeptidase)
- BID (BH3 interacting domain death agonist)
- THEM4 (thioesterase superfamily member 4)
- TP53 (tumor protein p53)
- RHOT2 (ras homolog family member T2)
- RTL10 (retrotransposon Gag like 10)
- TIMM50 (translocase of inner mitochondrial membrane 50)
- NDUFA13 (NADH:ubiquinone oxidoreductase subunit A13)
- CHCHD6 (coiled-coil-helix-coiled-coil-helix domain containing 6)
- CLN8 (CLN8 transmembrane ER and ERGIC protein)
- PMAIP1 (phorbol-12-myristate-13-acetate-induced protein 1)
- TIMM9 (translocase of inner mitochondrial membrane 9)
- MOAP1 (modulator of apoptosis 1)
- SAMM50 (SAMM50 sorting and assembly machinery component)
- AFG3L2 (AFG3 like matrix AAA peptidase subunit 2)
- TOMM22 (translocase of outer mitochondrial membrane 22)
- HEBP2 (heme binding protein 2)
- BCL2L11 (BCL2 like 11)
- BAD (BCL2 associated agonist of cell death)
- PPIF (peptidylprolyl isomerase F)
- OPA1 (OPA1 mitochondrial dynamin like GTPase)
- MFN2 (mitofusin 2)
- HSPA4 (heat shock protein family A (Hsp70) member 4)
- BLOC1S2 (biogenesis of lysosomal organelles complex 1 subunit 2)
- TAFAZZIN (tafazzin, phospholipid-lysophospholipid transacylase)
- NAIF1 (nuclear apoptosis inducing factor 1)
- RHOT1 (ras homolog family member T1)
- BAK1 (BCL2 antagonist/killer 1)
- SLC9A1 (solute carrier family 9 member A1)
- EYA2 (EYA transcriptional coactivator and phosphatase 2)
- ALKBH7 (alkB homolog 7, RNA demethylase)
- BNIP3 (BCL2 interacting protein 3)
- BNIP3L (BCL2 interacting protein 3 like)
- CHCHD3 (coiled-coil-helix-coiled-coil-helix domain containing 3)
- TIMM10 (translocase of inner mitochondrial membrane 10)
- CAMK2A (calcium/calmodulin dependent protein kinase II alpha)
- LETM1 (leucine zipper and EF-hand containing transmembrane protein 1)
- HSP90AA1 (heat shock protein 90 alpha family class A member 1)
- ACAA2 (acetyl-CoA acyltransferase 2)
- COX18 (cytochrome c oxidase assembly factor COX18)
- MTCH2 (mitochondrial carrier 2)
- TIMM22 (translocase of inner mitochondrial membrane 22)
- BCL2 (BCL2 apoptosis regulator)
- HTT (huntingtin)
